Gene set: TFK-1
Species: Homo sapiens
Database: Enrichr library DepMap CRISPR GeneDependency CellLines 2023
Set type: genes whose CRISPR knockout reduces the fitness of a cancer cell line
Resource: https://depmap.org/

Genes (464):
PKN2, SNRPA, STX4, TRUB2, COXFA4, MED25, MIMS1, SLC5A3, RFK, PABIR1, IBA57, ALG5, CNOT2, SUPT7L, RAB7A, H2AC7, GNPNAT1, EXOC2, MRPL54, TRMT61A, NSMCE1, GLS, NDE1, SOCS3, CAD,
ZC3H4, LARS2, ZC3H3, NFYA, FRG2C, MRPL16, GOLGA8R, CIT, RCC1L, MRPL52, SRSF9, ATIC, TRMT6, LIAS, C18ORF21, COG2, DLD, MMACHC, PRDM10, NAMPT, HMBS, THAP12, MYBL2, RBIS, LMNA,
PSMG1, NACA2, HSD17B10, CHCHD3, SREBF1, FAM50A, TMEM41B, COX11, SUPT3H, CIAO2A, DET1, FPGS, COQ2, NSUN4, MSI2, TMEM11, MRPS27, OST4, VMA21, SQLE, PNKP, COG7, AGAP9, GLRX5, OR10A4,
MRPL23, HECTD1, TUBB4B, PTDSS1, AK2, QRSL1, GART, GOLT1B, DROSHA, ADSS2, METTL17, VPS54, GADD45GIP1, CLPB, MRPL11, AARS2, ELOF1, UBE2V1, CCDC25, FOXM1, VEZF1, STN1, EHMT2, COX10, DCPS,
GTF3C6, ALG10B, ATP5PO, FERMT2, DNAAF5, ZBTB7B, SPRING1, DMRTB1, UGP2, HNF1B, HNRNPA1, MED19, RTTN, NSMCE4A, VPS16, STEAP3, MRPL15, DDX1, EIPR1, IREB2, TRAF2, TGIF1, ATXN10, ENO1, FOXK1,
BRD1, NMNAT1, ALX3, TWNK, PRAMEF18, SPINT1, COASY, SDHB, MRPS31, ZFAT, PMM2, RGP1, CEP44, DLST, ZNF236, ALDOC, MCTS1, CROCC, KCTD10, TSEN34, PGP, PTCD1, MRPL48, IGF1R, COX19,
TADA1, NXT1, TUBD1, CTDNEP1, COX6C, CHKA, MRPS26, PPP6C, COA7, WARS2, TEFM, RRAGA, HNRNPA2B1, PTAR1, UBB, KATNB1, LENG1, LGALS9, TPK1, DDA1, RBM12, RABIF, POLR1G, AURKAIP1, MRPL50,
ALG8, IGLON5, TXNRD1, INTS10, MRE11, RPRD1B, WRAP73, FADD, FLOT2, G6PD, TKT, CAND1, HADHA, HUS1, FLOT1, SPICE1, XAGE3, GRHL2, MRPL58, CAB39, PFAS, SPAG5, ATAD5, PRORP, EAF1,
UNC50, RFFL, BCS1L, KMT2D, COQ5, GFM1, ICE2, MTFMT, AQP7, NARS2, EXOC7, SQSTM1, EARS2, WDR73, ZNF468, SFTA2, MRPS35, FASN, GET1, PDE12, MRPS18B, ALAD, SDHA, CWC25, TCERG1,
DNAJC2, CLUH, ARPC2, COG5, NDUFA13, TIMM17A, MRPS17, ESCO2, GATB, ISCA1, MED10, PRPF39, RANBP1, MBNL1, STT3A, CTC1, TRNAU1AP, SSBP3, DPH1, CCND3, ARL8B, MTR, EFR3A, NSMCE2, CNN2,
EIF5B, MRPL24, TEN1, TAPT1, RTN4IP1, DHODH, CA5A, SNRNP48, MRPL28, SSBP1, ATP5ME, TUBE1, DCTN1, COA5, TFAP4, COG6, VEZT, PGM3, COX5B, COX8A, FCHO2, COQ6, MRPS28, SLC25A26, DPY30,
TUFM, MTRF1L, BRAT1, KRTAP5-3, UQCC3, MEAF6, POT1, C9orf78, UBAP2L, RNF31, PARL, UXS1, GOLGA6D, REXO2, SLC25A19, C19orf25, TAFAZZIN, ELF1, CAMLG, LGALS9B, CRTC3, CDK6, DPH2, RPRD2, NKAPD1,
STXBP3, LIPT1, MIX23, DMRTA2, GSDMA, DICER1, KLF5, ZNF91, HNRNPA1L2, RPIA, TOMM6, SLC2A1, LCE1B, VPS36, PRCC, CNOT4, EGFR, DNLZ, GCSH, ARMC5, UQCRB, TAF6L, ASCC3, GGNBP2, YEATS2,
CUL2, FUBP1, MRPL20, UAP1, MTX2, MRPS2, FH, DRAP1, IPPK, MICOS13, HCCS, PITRM1, MRPS6, RAB6A, USE1, ARPP19, GCLC, CTAGE9, INTS15, NME6, MRPL22, TPRKB, TEDC1, MTRR, FIG4,
EXOC8, VPS29, SRRD, RANBP3, MED7, TSPYL5, MRPL14, OR10C1, TIMM8A, GMNN, PPCDC, FOSL2, ZNF143, PTTG1, BET1, TNNT2, NPEPPS, ADAT2, ANKRD52, TEAD1, NCOA4, MICOS10, KXD1, ATP5MG, CEP55,
HAX1, KMT2B, CELF1, VPS45, MRPS15, AHCYL1, LAMTOR1, MRPS7, SMS, IMMT, RRAGC, TRIT1, VAC14, CMC1, KIF14, RHBDF1, TNPO1, SPATA31A7, EIF5AL1, ABHD11, HTRA2, ELAVL1, MRPS33, PPCS, RTRAF,
H3-4, CNOT7, UMPS, SLC4A7, MRPS25, VPS52, TTC7A, COG4, MRPL47, ZNHIT1, NDUFA8, PARS2, PDSS1, RAB10, ZC3H13, TSC22D2, ATP2B1, PTP4A1, ANKRD49, H2BC3, PI4KB, PNISR, SUZ12, VPS53, ASPM,
YME1L1, TADA2A, PPIH, CYB5B, MTIF3, MBTPS2, INTS14, COP1, RAB1A, NFE2L2, ADAT3, GLMN, MATR3, GET4, TMEM242, TRAPPC2L, UTP14A, ITPK1, LENG8, MRPL12, ORC3, MTCH2, CENPP, MTHFD1, AIFM1,
FARS2, SLC7A5, ALAS1, SAP130, SCNM1, HNRNPF, TMX2, HSF1, NOSIP, PIK3CA, IMPDH2, ATP5PF, RBSN, SLC39A10
